Organism: Homo sapiens
Source: miEAA, NPInter mature

microRNAs (1):
hsa-miR-203a-3p

microRNA set: circSVIL
